Organism: Homo sapiens
Source: Alliance of Genome Resources disease annotations
Evidence codes: IAGP association of genotype and phenotype; IEP expression pattern; IMP mutant phenotype

Associated genes (28):
- ANXA5 (annexin A5): marker, IEP PMID:19684010
- APOE (apolipoprotein E): implicated, IMP PMID:16079201; IAGP PMID:9512153
- C3 (complement C3): implicated, IAGP PMID:22174912
- CCL2 (C-C motif chemokine ligand 2): marker, IEP PMID:20937997
- CCR2 (C-C motif chemokine receptor 2): marker, IEP PMID:22789920
- CFI (complement factor I): implicated, IAGP PMID:23900096
- CRP (C-reactive protein): implicated, IAGP PMID:19692124 | marker, IEP PMID:17400294
- ELN (elastin): implicated, IAGP PMID:22065928
- FLT1 (fms related receptor tyrosine kinase 1): marker, IEP PMID:22868384 | implicated, IMP PMID:20609706; IAGP PMID:24812550
- GSTM1 (glutathione S-transferase mu 1): implicated, IAGP PMID:28221473
- GSTP1 (glutathione S-transferase pi 1): implicated, IAGP PMID:28221473; IAGP PMID:22487578
- GSTT1 (glutathione S-transferase theta 1): implicated, IAGP PMID:28221473
- HTRA1 (HtrA serine peptidase 1): implicated, IAGP PMID:22800422; IAGP PMID:18164066
- IGF1 (insulin like growth factor 1): marker, IEP PMID:24106111; IEP PMID:12714661
- IGF1R (insulin like growth factor 1 receptor): marker, IEP PMID:12714661
- IGFBP2 (insulin like growth factor binding protein 2): marker, IEP PMID:24106111
- IL6 (interleukin 6): marker, IEP PMID:22490043
- KDR (kinase insert domain receptor): implicated, IAGP PMID:22919317
- LOXL1 (lysyl oxidase like 1): implicated, IAGP PMID:21236409
- MTHFR (methylenetetrahydrofolate reductase): implicated, IAGP PMID:22065928
- NOS3 (nitric oxide synthase 3): implicated, IAGP PMID:23276910
- PDGFB (platelet derived growth factor subunit B): marker, IEP PMID:24334449
- PDGFRB (platelet derived growth factor receptor beta): marker, IEP PMID:22773904
- PON1 (paraoxonase 1): marker, IEP PMID:19155603 | implicated, IAGP PMID:20042177
- SOD2 (superoxide dismutase 2): implicated, IAGP PMID:18573360
- TLR2 (toll like receptor 2): marker, IEP PMID:23946637
- TLR3 (toll like receptor 3): marker, IEP PMID:23946637
- VEGFA (vascular endothelial growth factor A): implicated, IAGP PMID:23745581; IAGP PMID:23149126

Shown not to apply (1):
- ELN : not implicated, IAGP PMID:18326737

Disease: Kuhnt-Junius degeneration
A form of RETINAL DEGENERATION in which abnormal CHOROIDAL NEOVASCULARIZATION occurs under the RETINA and MACULA LUTEA, causing bleeding and leaking of fluid. This leads to bulging and or lifting of the macula and the distortion or destruction of central vision.
Identifier: DOID:10873
Synonyms: exudative age-related macular degeneration; Exudative Macular Degeneration; exudative senile macular degeneration of retina; Neovascular Age-Related Macular Degeneration; Wet Macular Degeneration; Wet Macular Degenerations
Parent terms: is a degeneration of macula and posterior pole; is a macular degeneration
